Organism: Caenorhabditis elegans
Source: WormBase anatomy annotations

Genes expressed here (4):
- egl-18 (Putative transcription factor egl-18): WBPaper00004833
- hcp-3 (Histone H3-like centromeric protein hcp-3): uncertain, WBPaper00005281
- hlh-2 (Helix-loop-helix protein hlh-2): WBPaper00002826
- elt-6 (Transcription factor elt-6): WBPaper00040986; WBPaper00004833

Genes expressed here: WBPaper00040986 (29):
C25D7.10, sup-37, gadr-1, pgp-3, cdc-5L, ceh-41, sma-9, lin-32, dsl-1, nfyb-1, ceh-21, rbm-26, saeg-2, dhhc-10, myrf-2, egl-27, tbx-8, hlh-16, die-1, lin-26, R144.3, moe-3, eor-1, ref-2, pbrm-1,
elt-1, cnd-1, dpl-1, ceh-43

Structure: ABalapaaa
embryonic cell
Identifier: WBbt:0006227
Parent terms: is a embryonic cell
